ERCC3
Homo sapiens, miEAA, TransmiR Transcription factors precursor

microRNAs (17):
- hsa-mir-10396a
- hsa-mir-12136
- hsa-mir-1248
- hsa-mir-3198-2
- hsa-mir-3648-2
- hsa-mir-3689a
- hsa-mir-3689b
- hsa-mir-3689c
- hsa-mir-3689d-1
- hsa-mir-3689d-2
- hsa-mir-3689e
- hsa-mir-3689f
- hsa-mir-4666a
- hsa-mir-5087
- hsa-mir-5188
- hsa-mir-568
- hsa-mir-6077
